D-glucosamine catabolic process
Sus scrofa, Gene Ontology annotations

The chemical reactions and pathways resulting in the breakdown of glucosamine (2-amino-2-deoxyglucopyranose), an aminodeoxysugar that occurs in combined form in chitin.

Identifier: GO:0006043
Synonyms: chitosamine catabolic process; chitosamine catabolism; glucosamine breakdown; glucosamine catabolic process; glucosamine catabolism; glucosamine degradation
Parent terms: is a D-glucosamine metabolic process; is a glucosamine-containing compound catabolic process
Aspect: biological process
Evidence codes: IBA biological aspect of ancestor; IEA electronic annotation

Genes annotated directly (2):
- GNPDA2 (glucosamine-6-phosphate deaminase 2): involved in, IBA
- GNPDA1 (glucosamine-6-phosphate deaminase 1): involved in, IBA; IEA
